Organism: Homo sapiens
Source: Enrichr library ARCHS4 TFs Coexp
Set type: genes whose expression correlates most with the named gene across public RNA-seq samples
Resource: http://amp.pharm.mssm.edu/archs4

Genes (299):
AACS, AC006509.7, AC019109.1, AC073065.3, AC156455.2, ACBD7, ACKR2, ACTG1P1, ACTG1P9, ADAM29, ADAMTS7P4, ADAMTSL3, ADGRD2, AGBL4, AL354828.2, ALG14, AMD1P4, AP1M1, AP4S1, APOOL, ARGFX, ARGFXP1, ASB3, ASMT, ATP1A4,
BCAS4, BLCAP, BRDT, BTBD7P1, C12orf60, C15orf40, C2CD3, C2orf81, C2orf92, C4orf36, C5AR2, C9orf85, CA5A, CATSPERG, CCDC122, CCDC27, CCDC30, CCDC74BP1, CDC5L, CDKL5, CEACAM22P, CEP41, CFAP69, CFAP74, CFAP92,
CFAP97D1, CHST12, CHST6, CLN5, CMB9-22P13.1, CMC2, CNBD2, CNKSR3, COA5, CRX, CTB-134H23.3, CTC-281F24.3, CTC1, CTD-2521M24.4, CYB5R5, CYP3A43, CYSLTR1, DDX25, DHODH, DISP2, DRC8, EFCAB11, EFCAB12, EFCAB6, EYS,
F2RL3, FAAP24, FAM153CP, FAM221A, FAM228B, FBXL18, FKRP, FSIP2, FUT2BP, GEMIN6, GGA1, GNRHR2, GSG1, GTF2H5, GTF2IP7, GTF2IRD2, HCAR1, HERC2P5, HERC2P8, HINFP, HNRNPA1P54, HSPB9, HSPE1P10, IBA57, IGHVII-30-43,
INO80C, IZUMO2, KAT7, KCNG4, KCNJ6, KCNMB4, KCTD19, KIF6, KIN, KIR3DX1, KPNA5, L2HGDH, LRTOMT, LYPD5, LYRM4, MAS1, MBD5, MCF2L2, MED15P9, METTL21A, METTL2A, METTL2B, MGAT4C, MGC2752, MIX23,
MORN3, MPLKIP, MPV17L, MRPS17, MRPS17P1, MTFMT, MTND4P30, MTRFR, MYCBPAP, MYLK3, MYO15A, NAALADL2, NDUFC2-KCTD14, NDUFV3, NEK5, NKAP, NMNAT1, NOL9, NPFFR1, NUBPL, NUGGC, OAZ3, OLA1P2, OLA1P3, OLAH,
OPA3, OPHN1, OR7D2, ORC4, ORC6, P2RX5-TAX1BP3, PCDH11Y, PCDHA4, PCDHA9, PCDHB1, PCDHGA1, PDCD6IPP2, PDE11A, PDE4C, PGBD4, PKD1L2, PLCD4, POLR1G, POLR3A, PPIAL4G, PPP5D1P, PSMD9, PSPH, PSPN, RAD51D,
RASGRP3, RHBG, RILPL1, RNFT2, RP1-296G17.3, RP11-111M22.2, RP11-153M7.3, RP11-270M14.1, RP11-286N22.8, RP11-307A17.2, RP11-345J4.5, RP11-354K4.1, RP11-455G16.1, RP11-484L7.1, RP11-484L7.2, RP11-570L14.1, RP11-583F2.1, RP11-586D19.1, RP11-648O15.1, RP11-749H20.3, RP11-77H9.1, RP5-1000K24.2, RPL19P20, RPL37AP1, RPL7L1,
RPP14, RPS6KA5, RPSAP36, S1PR3, SCLY, SEPTIN14, SEPTIN7P2, SERF1A, SH2D6, SHOX, SIAH1, SLC14A2, SLC19A4P, SLC24A4, SLC27A5, SLC35E3, SLC4A8, SLC71A3P, SLC9A4, SNRNP35, SPACA6, SPATA6L, SPC25, SPINK9, SPIRE2,
STPG1, SUN3, SWSAP1, TAF8, TANGO6, TBC1D8B, TCEANC2, TEX35, TLCD2, TMEM192, TMEM212, TMEM213, TMEM239, TMEM266, TMEM78, TOGARAM2, TRIM73, TSLIG3C, TSPAN10, TTC34, TTC7B, UQCRHL, USHBP1, USP8, VENTXP4,
WDPCP, WDR31, WDR83, WTIP, XKR9, XPNPEP3, YIPF4, ZBTB3, ZBTB8A, ZBTB8B, ZC3H10, ZC3H8, ZDHHC15, ZDHHC24, ZIM3, ZKSCAN3, ZNF26, ZNF268, ZNF283, ZNF333, ZNF382, ZNF383, ZNF396, ZNF445, ZNF506,
ZNF519, ZNF527, ZNF546, ZNF556, ZNF564, ZNF665, ZNF674, ZNF688, ZNF70, ZNF713, ZNF716, ZNF766, ZNF774, ZNF793, ZNF8, ZNF814, ZNF829, ZNF844, ZNF891, ZNF90, ZNF90P3, ZNF969P, ZNF99, ZSWIM7

Set: ZSCAN5A human tf ARCHS4 coexpression
